Organism: Mus musculus
Source: miEAA, GO Annotations indirect mature

microRNAs (68):
- mmu-miR-298-5p
- mmu-miR-466f-3p
- mmu-miR-134-5p
- mmu-miR-362-5p
- mmu-miR-495-3p
- mmu-miR-669f-3p
- mmu-miR-3075-5p
- mmu-miR-339-5p
- mmu-miR-155-5p
- mmu-miR-5135
- mmu-miR-743a-3p
- mmu-miR-1195
- mmu-miR-7b-5p
- mmu-miR-181b-5p
- mmu-miR-705
- mmu-miR-582-5p
- mmu-miR-29b-2-5p
- mmu-miR-340-5p
- mmu-miR-758-3p
- mmu-miR-471-3p
- mmu-miR-329-3p
- mmu-miR-129-5p
- mmu-miR-466h-3p
- mmu-miR-124-3p
- mmu-miR-96-5p
- mmu-miR-3079-5p
- mmu-miR-323-3p
- mmu-miR-3089-5p
- mmu-miR-709
- mmu-miR-31-5p
- mmu-miR-466l-3p
- mmu-miR-10b-5p
- mmu-miR-541-5p
- mmu-miR-206-3p
- mmu-miR-466g
- mmu-miR-466m-3p
- mmu-miR-30e-5p
- mmu-miR-26a-5p
- mmu-miR-146a-5p
- mmu-miR-146b-5p
- mmu-miR-362-3p
- mmu-miR-10a-5p
- mmu-miR-9-5p
- mmu-miR-706
- mmu-miR-344d-3p
- mmu-miR-488-3p
- mmu-miR-344e-3p
- mmu-miR-122-5p
- mmu-miR-743b-3p
- mmu-miR-3082-5p
- mmu-miR-467f
- mmu-miR-130b-3p
- mmu-miR-181a-5p
- mmu-miR-421-3p
- mmu-miR-1192
- mmu-miR-3108-5p
- mmu-miR-324-3p
- mmu-miR-21a-5p
- mmu-miR-466i-3p
- mmu-miR-665-3p
- mmu-miR-410-3p
- mmu-miR-202-3p
- mmu-miR-1199-5p
- mmu-miR-876-5p
- mmu-miR-466o-3p
- mmu-miR-182-5p
- mmu-miR-1264-3p
- mmu-miR-186-5p

microRNA set: lymph node development (GO:0048535)
